# SCD5

Organism: Homo sapiens
Source: miEAA, NPInter mature

microRNAs (169):
hsa-miR-105-3p, hsa-miR-106a-3p, hsa-miR-106b-3p, hsa-miR-1197, hsa-miR-1205, hsa-miR-1207-3p, hsa-miR-1208, hsa-miR-1231, hsa-miR-1233-3p, hsa-miR-127-3p, hsa-miR-128-3p, hsa-miR-1285-3p, hsa-miR-1287-5p, hsa-miR-129-1-3p, hsa-miR-129-2-3p, hsa-miR-1305, hsa-miR-137-3p, hsa-miR-138-2-3p, hsa-miR-141-3p, hsa-miR-146a-3p, hsa-miR-148a-3p, hsa-miR-148b-3p, hsa-miR-152-3p, hsa-miR-155-3p, hsa-miR-17-3p,
hsa-miR-182-3p, hsa-miR-183-3p, hsa-miR-186-3p, hsa-miR-187-3p, hsa-miR-1913, hsa-miR-194-3p, hsa-miR-1976, hsa-miR-198, hsa-miR-200a-3p, hsa-miR-205-3p, hsa-miR-20a-3p, hsa-miR-20b-3p, hsa-miR-21-3p, hsa-miR-217-5p, hsa-miR-221-3p, hsa-miR-222-3p, hsa-miR-223-3p, hsa-miR-24-2-5p, hsa-miR-27a-3p, hsa-miR-27b-3p, hsa-miR-28-3p, hsa-miR-298, hsa-miR-299-3p, hsa-miR-301a-3p, hsa-miR-301b-3p,
hsa-miR-302a-3p, hsa-miR-302b-3p, hsa-miR-302c-3p, hsa-miR-302d-3p, hsa-miR-302e, hsa-miR-30a-3p, hsa-miR-30d-3p, hsa-miR-30e-3p, hsa-miR-3120-3p, hsa-miR-3126-3p, hsa-miR-3127-5p, hsa-miR-3128, hsa-miR-3132, hsa-miR-3143, hsa-miR-3148, hsa-miR-3149, hsa-miR-3156-5p, hsa-miR-3161, hsa-miR-3163, hsa-miR-3176, hsa-miR-3180-3p, hsa-miR-3190-5p, hsa-miR-32-3p, hsa-miR-323a-3p, hsa-miR-323b-3p,
hsa-miR-324-3p, hsa-miR-329-3p, hsa-miR-330-3p, hsa-miR-335-3p, hsa-miR-340-3p, hsa-miR-342-3p, hsa-miR-34b-3p, hsa-miR-362-3p, hsa-miR-372-3p, hsa-miR-373-3p, hsa-miR-374a-3p, hsa-miR-374b-3p, hsa-miR-377-3p, hsa-miR-379-3p, hsa-miR-410-3p, hsa-miR-421, hsa-miR-423-3p, hsa-miR-4253, hsa-miR-4263, hsa-miR-4267, hsa-miR-4269, hsa-miR-4273, hsa-miR-4275, hsa-miR-4279, hsa-miR-4282,
hsa-miR-4304, hsa-miR-4325, hsa-miR-4328, hsa-miR-450b-3p, hsa-miR-466, hsa-miR-487b-3p, hsa-miR-494-3p, hsa-miR-495-3p, hsa-miR-497-3p, hsa-miR-498-5p, hsa-miR-500a-3p, hsa-miR-505-3p, hsa-miR-508-3p, hsa-miR-513a-3p, hsa-miR-513c-5p, hsa-miR-514b-3p, hsa-miR-519d-3p, hsa-miR-520a-3p, hsa-miR-520b-3p, hsa-miR-520c-3p, hsa-miR-520d-3p, hsa-miR-520e-3p, hsa-miR-520g-3p, hsa-miR-520h, hsa-miR-524-3p,
hsa-miR-525-3p, hsa-miR-526b-3p, hsa-miR-541-3p, hsa-miR-543, hsa-miR-544b, hsa-miR-545-3p, hsa-miR-548k, hsa-miR-548p, hsa-miR-548s, hsa-miR-548v, hsa-miR-549a-3p, hsa-miR-551b-3p, hsa-miR-556-3p, hsa-miR-561-3p, hsa-miR-562, hsa-miR-570-3p, hsa-miR-576-3p, hsa-miR-577, hsa-miR-579-3p, hsa-miR-582-3p, hsa-miR-589-3p, hsa-miR-590-3p, hsa-miR-603, hsa-miR-605-5p, hsa-miR-612,
hsa-miR-616-3p, hsa-miR-630, hsa-miR-638, hsa-miR-654-3p, hsa-miR-659-3p, hsa-miR-664a-3p, hsa-miR-665, hsa-miR-675-3p, hsa-miR-7-1-3p, hsa-miR-7-2-3p, hsa-miR-762, hsa-miR-769-3p, hsa-miR-875-3p, hsa-miR-889-3p, hsa-miR-891b, hsa-miR-9-3p, hsa-miR-93-3p, hsa-miR-943, hsa-miR-96-3p
